GO term: positive regulation of phospholipid biosynthetic process
Species: Saccharomyces cerevisiae S288C
Database: Gene Ontology annotations
Description: Any process that activates or increases the frequency, rate or extent of the chemical reactions and pathways resulting in the formation of phospholipids.
Identifier: GO:0071073
Synonyms: positive regulation of phospholipid anabolism; positive regulation of phospholipid biosynthesis; positive regulation of phospholipid formation; positive regulation of phospholipid synthesis; up regulation of phospholipid biosynthetic process; up-regulation of phospholipid biosynthetic process
Parent terms: is a positive regulation of lipid biosynthetic process; is a regulation of phospholipid biosynthetic process; is a positive regulation of phospholipid metabolic process
Regulates: positively regulates phospholipid biosynthetic process
Child terms with annotated genes: positive regulation of phosphatidylinositol biosynthetic process (3); positive regulation of phosphatidylserine biosynthetic process (2); positive regulation of phosphatidylcholine biosynthetic process (5)
Aspect: biological process
Evidence codes: IDA direct assay

Genes annotated directly (1):
- PHO85 (cyclin-dependent serine/threonine-protein kinase PHO85): involved in, IDA PMID:27743455

Further genes annotated to more specific terms (8):
PDR17, UME6, ARF3, UPS1, VAC7, CSR1, DEP1, YEL1
